Organism: Homo sapiens
Source: Probes & Drugs

Targets (4):
- BRD2 (bromodomain containing 2): biochemical pActivity 5.2
- BRD4 (bromodomain containing 4): biochemical pActivity 5.9
- BRD3 (bromodomain containing 3): biochemical pActivity 5.6
- BRDT (bromodomain testis associated): biochemical pActivity 5.35

Compound: PD241640
